Organism: Schizosaccharomyces pombe
Source: PomBase single-locus phenotype annotations

Genes whose perturbation gives this phenotype (14):
- gal1 (galactokinase Gal1): gal1delta (deletion, cell growth assay) PMID:42030144
- gal10 (UDP-glucose 4-epimerase/aldose 1-epimerase Gal10): gal10delta (deletion, cell growth assay) PMID:42030144
- gal7 (galactose-1-phosphate uridylyltransferase Gal7): gal7delta (deletion, cell growth assay) PMID:42030144
- ght1 (plasma membrane high-affinity glucose:proton symporter Ght1): ght1delta (deletion, cell growth assay) PMID:42030144
- ght2 (plasma membrane glucose/fructose:proton symporter Ght2): ght2delta (deletion, cell growth assay) PMID:42030144
- ght3 (plasma membrane gluconate:proton symporter Ght3): ght3delta (deletion, cell growth assay) PMID:42030144
- ght4 (hexose transporter Ght4): ght4delta (deletion, cell growth assay) PMID:42030144
- ght5 (plasma membrane high-affinity glucose/fructose:proton symporter Ght5): ght5delta (deletion, cell growth assay) PMID:42030144
- ght6 (plasma membrane glucose/fructose:proton symporter Ght6): ght6delta (deletion, cell growth assay) PMID:42030144
- ght7 (hexose transporter Ght7): ght7delta (deletion, cell growth assay) PMID:42030144
- ght8 (hexose transporter Ght8): ght8delta (deletion, cell growth assay) PMID:42030144
- pth4 (translation release factor): pth4delta (deletion, cell growth assay) PMID:23892058
- tgd1 (nucleotide-sugar 4,6-dehydratase): gal102delta (deletion, cell growth assay) PMID:42030144
- uge1 (UDP-glucose 4-epimerase Uge1): uge1delta (deletion, cell growth assay) PMID:42030144

Phenotype: normal growth on glycerol/ethanol carbon source
A vegetative cell population growth phenotype in which cells grow normally (i.e. indistinguishably from wild type) in a medium containing glycerol and ethanol as the carbon sources.
Identifier: FYPO:0003898
Synonyms: normal cell population growth on glycerol/ethanol carbon source; normal vegetative cell population growth on glycerol/ethanol carbon source
Parent terms: is a normal vegetative cell population growth
